sensory organ morphogenesis (GO:0090596)
Caenorhabditis elegans, WormEnrichr library GO Biological Process AutoRIF Predicted zscore

Set type: genes predicted for the term from their co-expression with genes already linked to it

Genes (200):
aat-3, acy-3, agr-1, ajm-1, alg-1, apa-2, apl-1, arrd-4, asd-2, atf-2, atgp-1, attf-4, B0198.3, B0393.5, bam-2, blmp-1, C02B10.3, C08G9.2, C11E4.6, C29H12.6, C34C12.6, C35E7.4, cdh-3, cdh-5, cdh-9,
ceh-20, ceh-34, ceh-6, cest-16, chtb-1, chts-1, clc-6, clc-8, clec-78, col-121, col-76, crb-1, cutl-26, cutl-28, cwn-1, daf-19, dbd-2, ddr-1, ddr-2, dep-1, dex-1, dgn-1, dlg-1, dma-1, dsh-1,
dys-1, ebax-1, efn-2, egl-19, egl-30, egl-46, exc-7, F07A5.4, F10G8.8, F11D5.1, F13E9.11, F14B4.1, F14B8.5, F25F8.1, F33G12.6, F38B6.6, F42C5.9, F43B10.1, F47G4.4, F52G3.1, F53B3.3, F53B3.5, F54E4.3, fln-2, fmi-1,
fmil-1, frm-2, frm-3, frm-5.1, ftt-2, gei-13, gldi-7, gldi-9, gogo-1, grdn-1, hbl-1, hlb-1, hst-3.2, hum-4, ifa-3, igcm-1, igcm-3, inx-12, inx-13, inx-5, jac-1, jmjd-3.1, K01A2.5, K09F5.6, K10D3.4,
klc-2, lad-2, ldb-1, let-4, lgl-1, lin-17, lntl-1, lrch-1, lron-1, lron-11, ltd-1, madd-2, magi-1, mig-10, mig-15, miz-1, mps-2, myrf-2, nab-1, ncam-1, ncx-3, nep-16, nlr-1, noah-1, noah-2,
nsy-4, osg-1, pdi-2, pha-4, plx-2, prmn-1, pros-1, ptp-1, ptp-3, ptr-25, ptrn-1, R03H10.2, rga-2, rhgf-2, rig-1, rig-3, rrc-1, rsf-1, sdn-1, set-19, sfrp-1, shn-1, slo-1, snf-1, spc-1,
stn-2, subs-4, sup-12, sup-37, swip-10, syd-1, syd-2, syd-9, syg-1, syg-2, sym-1, sym-2, T13C2.3, T14B1.1, T19C4.1, T20F5.4, T28D6.4, tag-278, tmc-2, toca-1, tsp-14, tsp-17, ttbk-7, ttx-1, ttyh-1,
twf-2, twk-11, uig-1, unc-112, unc-115, unc-44, unc-5, unc-53, unc-6, unc-70, unc-73, unc-83, vab-3, W01C8.5, W03G11.4, W06H8.6, wrk-1, Y64G10A.7, Y67D8C.9, zag-1, zfh-2, zig-10, zig-8, ZK287.1, zoo-1
